Set: bp1
Species: Homo sapiens
Database: Harmonizome dataset GeneRIF Biological Term Annotations
Description: Blood pressure QTL 1.  (NCBI Entrez Gene Database, 474256)
Set type: biological term
Association: gene-biological term associations from literature-supported statements describing functions of genes
Measurement: association by literature curation

Genes (7):
DLX4 CCND1 PEBP1 BCL2 MYC IGFBP1 HBB
